Chlamydia muridarum str. Nigg: curated Gene Ontology annotations
Source: UniProt-GOA
Evidence codes: ISS sequence or structural similarity

cytoplasm (cellular component, GO:0005737)
- dnaN (Beta sliding clamp): located in, ISS
- aroB (3-dehydroquinate synthase): located in, ISS

outer membrane-bounded periplasmic space (cellular component, GO:0030288)
- htrA (Probable periplasmic serine endoprotease DegP-like): located in, ISS

periplasmic space (cellular component, GO:0042597)
- TC_0888 (Protein TolB homolog): located in, ISS
- ytgA (Metal-binding protein YtgA): located in, ISS
- TC_0696 (Putative metal-binding protein TC_0696): located in, ISS

plasma membrane (cellular component, GO:0005886)
- yajC (Sec translocon accessory complex subunit YajC): located in, ISS
- lpxG (UDP-2,3-diacylglucosamine pyrophosphatase LpxG): located in, ISS
- murJ (Probable lipid II flippase MurJ): located in, ISS
- apbE (FAD:protein FMN transferase): located in, ISS

3-dehydroquinate dehydratase activity (molecular function, GO:0003855)
- aroE (Shikimate biosynthesis protein AroDE): enables, ISS

3-dehydroquinate synthase activity (molecular function, GO:0003856)
- aroB: enables, ISS

5'-3' DNA helicase activity (molecular function, GO:0043139)
- TC_A03 (Probable plasmid replicative DNA helicase): enables, ISS

ATP hydrolysis activity (molecular function, GO:0016887)
- TC_A03: enables, ISS

NAD binding (molecular function, GO:0051287)
- gap (Glyceraldehyde-3-phosphate dehydrogenase): enables, ISS

NADP binding (molecular function, GO:0050661)
- aroE: enables, ISS

flavin transferase activity (molecular function, GO:7770036)
- apbE: enables, ISS

glyceraldehyde-3-phosphate dehydrogenase (NAD+) (phosphorylating) activity (molecular function, GO:0004365)
- gap: enables, ISS

glycine-tRNA ligase activity (molecular function, GO:0004820)
- glyQS (Glycine--tRNA ligase): enables, ISS

phosphatidate cytidylyltransferase activity (molecular function, GO:0004605)
- cdsA (Phosphatidate cytidylyltransferase): enables, ISS

phosphoenolpyruvate-protein phosphotransferase activity (molecular function, GO:0008965)
- ptsI (Phosphoenolpyruvate-protein phosphotransferase): enables, ISS

protein dimerization activity (molecular function, GO:0046983)
- glyQS: enables, ISS

serine-type endopeptidase activity (molecular function, GO:0004252)
- htrA: enables, ISS

shikimate 3-dehydrogenase (NADP+) activity (molecular function, GO:0004764)
- aroE: enables, ISS

transaldolase activity (molecular function, GO:0004801)
- tal (Transaldolase): enables, ISS

chorismate biosynthetic process (biological process, GO:0009423)
- aroE: involved in, ISS

shikimate metabolic process (biological process, GO:0019632)
- aroE: involved in, ISS
